Organism: Homo sapiens
Source: Harmonizome dataset Pathway Commons Protein-Protein Interactions
Set type: interacting protein
Association: protein-protein associations from low-throughput or high-throughput protein-protein interaction data
Measurement: association by data aggregation

Genes (143):
IFNA7, ERBB2, ALK, TLR6, EPHA1, PDLIM5, IL4R, IFNA16, PTPRK, PDCD1, TYK2, VAV1, MARK1, GRB2, PDX1, TIRAP, CD14, IFNA21, FLT3, IL2RB, ATR, JAK2, TLR2, IFNG, LMNB1,
PLCG1, IFNA17, IFNA4, UBC, TP53, IRF7, GHR, IFNA10, IL2RA, IFNGR1, IFNAR1, JAK3, EPHB3, RBX1, NCK1, COMMD1, CUL2, TUBG1, CUL5, CENPF, IFNA6, KRT18, MTIF2, MAP3K5, SOCS2,
MPL, LRRC41, MET, RAB35, MYD88, MAP3K1, KIT, MAPK8IP3, VAV2, NPM1, IFNA1, TRIM8, BTK, ELOA, EIF4B, MEP1B, LCK, DGKZ, IFNB1, KITLG, FYN, ARHGAP9, PIM2, RASA1, NRF1,
FGFR3, STAT5A, CRK, IL4, IFNAR2, RAD17, SOCS5, MAP2K7, TEC, ITK, FN3K, LY96, TLR4, TEK, ATM, CSF1R, ELOB, STAT2, CLEC7A, EGFR, IRF3, IRS2, VHL, PDGFRB, ETV6,
IL2RG, PTPN11, ELOC, CD36, IFNGR2, IL2, INSR, DAB1, KRT74, STAT3, IFNA14, TUBA3C, IFNA8, RELA, CSF1, CXCR4, IFNA5, IRS1, IL13RA1, CDK13, AXL, IFNA2, PPP2R5E, MAP2K4, CYTIP,
PLCB2, WSB1, UBASH3A, CSF2RB, INSL6, MYLK, GAK, IRS4, STAT5B, SH3GL3, ABL1, IGF1R, HRAS, PIK3R2, JAK1, SMC6, ITPR3, PIK3R1

Gene list: SOCS1
suppressor of cytokine signaling 1. This gene encodes a member of the STAT-induced STAT inhibitor (SSI), also known as suppressor of cytokine signaling (SOCS), family. SSI family members are cytokine-inducible negative regulators of cytokine signaling. The expression of this gene can be induced by a subset of cytokines, including IL2, IL3 erythropoietin (EPO), CSF2/GM-CSF, and interferon (IFN)-gamma. The protein encoded by this gene functions downstream of cytokine receptors, and takes part in a negative feedback loop to attenuate cytokine signaling. Knockout studies in mice suggested the role of this gene as a modulator of IFN-gamma action, which is required for normal postnatal growth and survival. [provided by RefSeq, Jul 2008] (NCBI Entrez Gene Database, 8651)
Link: http://www.ncbi.nlm.nih.gov/gene/8651
